# ST-3050

Organism: Homo sapiens
Source: Probes & Drugs

Targets (11):
- HDAC1 (histone deacetylase 1): biochemical pActivity 5.51
- HDAC10 (histone deacetylase 10): biochemical pActivity 5.11
- HDAC11 (histone deacetylase 11): biochemical pActivity 5.51
- HDAC2 (histone deacetylase 2): biochemical pActivity 4.56
- HDAC3 (histone deacetylase 3): biochemical pActivity 5.39
- HDAC4 (histone deacetylase 4): biochemical pActivity 4.79
- HDAC5 (histone deacetylase 5): biochemical pActivity 5.13
- HDAC6 (histone deacetylase 6): biochemical pActivity 6.52
- HDAC7 (histone deacetylase 7): biochemical pActivity 4.47
- HDAC8 (histone deacetylase 8): biochemical pActivity 6.63
- HDAC9 (histone deacetylase 9): biochemical pActivity 4.88
